microRNA set: detection of muscle stretch (GO:0035995)
Species: Mus musculus
Database: miEAA, GO Annotations indirect mature

microRNAs (4):
mmu-miR-363-5p mmu-miR-501-5p mmu-miR-5107-5p mmu-miR-590-3p
